Organism: Homo sapiens
Source: Harmonizome dataset GO Biological Process Annotations 2025
Set type: biological process
Association: gene-biological process associations from curated gene annotations
Measurement: association by literature curation

Genes (16):
- ARPC1B (actin related protein 2/3 complex subunit 1B)
- ACTR2 (actin related protein 2)
- ARPC5L (actin related protein 2/3 complex subunit 5 like)
- IQGAP2 (IQ motif containing GTPase activating protein 2)
- MAGEL2 (MAGE family member L2)
- ARPC4-TTLL3 (ARPC4-TTLL3 readthrough)
- WASHC1 (WASH complex subunit 1)
- WIPF3 (WAS/WASL interacting protein family member 3)
- JMY (junction mediating and regulatory protein, p53 cofactor)
- WHAMM (WASP homolog associated with actin, golgi membranes and microtubules)
- ARPC3 (actin related protein 2/3 complex subunit 3)
- ARPC2 (actin related protein 2/3 complex subunit 2)
- ARPC1A (actin related protein 2/3 complex subunit 1A)
- TRIM27 (tripartite motif containing 27)
- ARPC5 (actin related protein 2/3 complex subunit 5)
- ACTR3 (actin related protein 3)

Gene list: Arp2/3 complex-mediated actin nucleation
The actin nucleation process in which actin monomers combine to form a new branch on the side of an existing actin filament; mediated by the Arp2/3 protein complex and its interaction with other proteins. (Gene Ontology, GO_0034314)
Link: http://amigo.geneontology.org/amigo/term/GO:0034314
